cerebellum
Danio rerio, FishEnrichr library Anatomy GeneRIF

Set type: genes linked to the term through PubMed papers that mention both

Genes (16):
192346, adcyap1a, col4a5, col4a6, gdnfa, gpia, gpib, grid2, hoxb1a, ntf3, ntrk1, ntrk2b, ntrk3a, ppp1r14aa, rnf152, vipr2
